microtubule associated complex
Candida albicans SC5314, Gene Ontology annotations

Any multimeric complex connected to a microtubule.

Identifier: GO:0005875
Parent terms: is a protein-containing complex; part of microtubule cytoskeleton
Child terms with annotated genes: dynactin complex (4); kinesin complex (6); dynein complex (3); chromosome passenger complex (1)
Aspect: cellular component
Evidence codes: IBA biological aspect of ancestor; IEA electronic annotation

Genes annotated directly (2):
- CAALFM_C201440CA (dynein light chain): part of, IEA
- NIP100 (Nip100p): part of, IBA

Further genes annotated to more specific terms (13):
- ARP1 (actin-related protein 1)
- CAALFM_C102100WA (uncharacterized protein)
- CAALFM_C209630CA (uncharacterized protein)
- CAALFM_C504890CA (uncharacterized protein)
- CAALFM_CR01070WA (uncharacterized protein)
- CAALFM_CR10190CA (uncharacterized protein)
- CAALFM_CR10530WA (uncharacterized protein)
- DYN1 (dynein heavy chain)
- IPL1 (aurora kinase)
- KAR3 (Kar3p)
- KIP2 (Kip2p)
- KIP3 (tubulin-dependent ATPase)
- KIP4 (Kip4p)
